Gene list: EPHB-mediated forward signaling
Species: Homo sapiens
Database: Harmonizome dataset Reactome Pathways 2024
Link: https://reactome.org/PathwayBrowser/#/R-HSA-3928662
Set type: pathway
Association: protein-pathway associations from curated pathways
Measurement: association by literature curation

Genes (42):
- ARHGEF28 (Rho guanine nucleotide exchange factor 28)
- EFNB1 (ephrin B1)
- ACTR2 (actin related protein 2)
- ACTB (actin beta)
- LIMK2 (LIM domain kinase 2)
- ACTR3 (actin related protein 3)
- RASA1 (RAS p21 protein activator 1)
- ARPC3 (actin related protein 2/3 complex subunit 3)
- PTK2 (protein tyrosine kinase 2)
- EPHB4 (EPH receptor B4)
- EFNB3 (ephrin B3)
- SDC2 (syndecan 2)
- RHOA (ras homolog family member A)
- CDC42 (cell division cycle 42)
- GRIN1 (glutamate ionotropic receptor NMDA type subunit 1)
- PAK1 (p21 (RAC1) activated kinase 1)
- ARPC1A (actin related protein 2/3 complex subunit 1A)
- LYN (LYN proto-oncogene, Src family tyrosine kinase)
- KALRN (kalirin RhoGEF kinase)
- HRAS (HRas proto-oncogene, GTPase)
- SRC (SRC proto-oncogene, non-receptor tyrosine kinase)
- ARPC1B (actin related protein 2/3 complex subunit 1B)
- ACTG1 (actin gamma 1)
- YES1 (YES proto-oncogene 1, Src family tyrosine kinase)
- EFNB2 (ephrin B2)
- EPHB6 (EPH receptor B6)
- FYN (FYN proto-oncogene, Src family tyrosine kinase)
- ARPC2 (actin related protein 2/3 complex subunit 2)
- TIAM1 (TIAM Rac1 associated GEF 1)
- ARPC5 (actin related protein 2/3 complex subunit 5)
- ROCK2 (Rho associated coiled-coil containing protein kinase 2)
- EPHB2 (EPH receptor B2)
- ITSN1 (intersectin 1)
- WASL (WASP like actin nucleation promoting factor)
- CFL1 (cofilin 1)
- RAC1 (Rac family small GTPase 1)
- ROCK1 (Rho associated coiled-coil containing protein kinase 1)
- LIMK1 (LIM domain kinase 1)
- EPHB3 (EPH receptor B3)
- GRIN2B (glutamate ionotropic receptor NMDA type subunit 2B)
- ARPC4 (actin related protein 2/3 complex subunit 4)
- EPHB1 (EPH receptor B1)
